Pectinaria gouldii: curated Gene Ontology annotations
Source: UniProt-GOA
Evidence codes: ISS sequence or structural similarity

cytoplasm (cellular component, GO:0005737)
- rps-21 (Small ribosomal subunit protein eS21): located in, ISS

rough endoplasmic reticulum (cellular component, GO:0005791)
- rps-21: located in, ISS
